POLR3GL (Homo sapiens): relations recorded in curated interaction databases

POLR3GL interacts with BEND7 (IntAct/BioGRID) [PMID 32296183]; CCND3 (IntAct/BioGRID) [PMID 25416956, 31515488, 32296183]; CHRNA9 (IntAct/BioGRID) [PMID 28514442]; CRCP (IntAct/BioGRID) [PMID 28514442, 33961781, 35271311]; LMO1 (IntAct/BioGRID) [PMID 32296183]; M1AP (IntAct/BioGRID) [PMID 32296183]; MEOX1 (IntAct/BioGRID) [PMID 32296183]; MEOX2 (BioGRID) [PMID 32296183]; OBSL1 (IntAct/BioGRID) [PMID 28514442, 33961781]; PABIR1 (BioGRID) [PMID 33961781]; PAX6 (IntAct/BioGRID) [PMID 32296183]; POLR1C (IntAct/BioGRID) [PMID 28514442, 33961781, 35271311]; POLR1D (IntAct/BioGRID) [PMID 28514442, 33961781, 35271311]; POLR2E (BioGRID) [PMID 33961781, 35271311]; POLR2F (IntAct/BioGRID) [PMID 26496610, 33961781, 35271311]; POLR2H (BioGRID) [PMID 35271311]; POLR2K (BioGRID) [PMID 35271311]; POLR2L (IntAct/BioGRID) [PMID 28514442, 33961781]; POLR3A (IntAct/BioGRID) [PMID 28514442, 33961781, 35271311, 35831314]; POLR3B (IntAct/BioGRID) [PMID 28514442, 33961781, 35271311, 35831314]; POLR3C (IntAct/DIP/BioGRID) [PMID 20154270, 21358628, 28514442, 32296183, 33961781, 35271311 and 1 more]; POLR3D (IntAct/BioGRID) [PMID 28514442, 33961781, 35271311, 35831314]; POLR3E (IntAct/BioGRID) [PMID 26496610, 28514442, 33961781, 35271311, 35831314]; POLR3F (IntAct/DIP/BioGRID) [PMID 20154270, 28514442, 33961781, 35271311, 35831314]; POLR3G (BioGRID) [PMID 35271311, 35831314].
POLR3GL interacts with POLR3H (IntAct/BioGRID) [PMID 28514442, 33961781, 35271311, 35831314]; POLR3K (IntAct/BioGRID) [PMID 28514442, 33961781]; PRKN (BioGRID) [PMID 35256949]; PSMA8 (BioGRID) [PMID 33961781]; RBPMS (IntAct/BioGRID) [PMID 27107012]; RIGI (BioGRID) [PMID 32513696]; RYBP (IntAct/BioGRID) [PMID 34316702]; S100B (BioGRID) [PMID 33961781]; SNX8 (BioGRID) [PMID 35271311]; TFCP2 (IntAct/BioGRID) [PMID 25416956]; TRIP13 (BioGRID) [PMID 33961781]; TRMT1L (BioGRID) [PMID 35271311]; YAF2 (IntAct/BioGRID) [PMID 32296183].
POLR3GL is affected by magnesium(2+) (IntAct) [PMID 14681455, 33558764, 35133940]; zinc(2+) (IntAct) [PMID 14681455, 33558764, 35133940].
POLR3GL is in a complex with CRCP (IntAct) [PMID 14681455, 33558764, 35133940]; POLR1C (IntAct) [PMID 14681455, 33558764, 35133940]; POLR1D (IntAct) [PMID 14681455, 33558764, 35133940]; POLR2E (IntAct) [PMID 14681455, 33558764, 35133940]; POLR2F (IntAct) [PMID 14681455, 33558764, 35133940]; POLR2H (IntAct) [PMID 14681455, 33558764, 35133940]; POLR2K (IntAct) [PMID 14681455, 33558764, 35133940]; POLR2L (IntAct) [PMID 14681455, 33558764, 35133940]; POLR3A (IntAct) [PMID 14681455, 33558764, 35133940]; POLR3B (IntAct) [PMID 14681455, 33558764, 35133940]; POLR3C (IntAct) [PMID 14681455, 33558764, 35133940]; POLR3D (IntAct) [PMID 14681455, 33558764, 35133940]; POLR3E (IntAct) [PMID 14681455, 33558764, 35133940]; POLR3F (IntAct) [PMID 14681455, 33558764, 35133940]; POLR3H (IntAct) [PMID 14681455, 33558764, 35133940]; POLR3K (IntAct) [PMID 14681455, 33558764, 35133940].